EGF (Homo sapiens): relations recorded in curated interaction databases

EGF interacts with ADAM12 (HPRD) [PMID 11786904]; APEX1 (BioGRID) [PMID 28986522]; APP (BioGRID) [PMID 33009641]; CPM (HPRD) [PMID 7615511]; DUSP3 (HPRD) [PMID 1281549]; EGFR (BIND/IntAct/DIP/BioGRID/HPRD) [PMID 1856216, 2790960, 3494473, 8413296, 8420971, 8639530 and 27 more]; EMD (BioGRID) [PMID 19727227]; EPGN (IntAct) [PMID 28988771]; ERBB2 (BioGRID) [PMID 12093292]; ERBB3 (BioGRID/HPRD) [PMID 12093292]; ERBB4 (IntAct) [PMID 28988771]; EREG (IntAct) [PMID 28988771]; FGF5 (IntAct/BioGRID) [PMID 25241761]; FNBP1 (BioGRID) [PMID 15252009]; GRB2 (HPRD) [PMID 10973965]; GRK2 (HPRD) [PMID 15620700]; HDAC6 (IntAct) [PMID 20029029]; HOXD10 (BIND) [PMID 15837620, 15950906]; LMNA (BioGRID/HPRD) [PMID 16248985]; LMNB1 (BioGRID) [PMID 19727227]; MGST1 (IntAct/BioGRID) [PMID 32296183]; NRG1 (IntAct/HPRD) [PMID 7730382, 28988771]; PCGF2 (BioGRID) [PMID 19727227]; PIK3R1 (BioGRID) [PMID 1372091]; PIK3R2 (HPRD) [PMID 1334406].
EGF interacts with RPS6KA5 (IntAct/BioGRID) [PMID 25241761]; S100A4 (IntAct) [PMID 19740107]; SHC1 (BioGRID) [PMID 9020193]; SREBF1 (BioGRID) [PMID 19727227]; UBE2I (BioGRID) [PMID 19727227]; VTN (BioGRID/HPRD) [PMID 11796824]; ZFYVE28 (BioGRID) [PMID 19460345].